# RP11-77K12.3

Organism: Homo sapiens
Source: miEAA, NPInter mature

microRNAs (1):
hsa-miR-106a-3p
